Organism: Homo sapiens
Source: Human Phenotype Ontology gene annotations

Genes with this phenotype in their diseases (3):
- MAFB (MAF bZIP transcription factor B): multicentric carpo-tarsal osteolysis with or without nephropathy (OMIM:166300, 18/18)
- MMP14 (matrix metallopeptidase 14): Multicentric osteolysis-nodulosis-arthropathy spectrum (ORPHA:371428, very frequent); Winchester syndrome (OMIM:277950, 2/2)
- MMP2 (matrix metallopeptidase 2): Multicentric osteolysis-nodulosis-arthropathy spectrum (ORPHA:371428, very frequent); multicentric osteolysis, nodulosis, and arthropathy (OMIM:259600, 1/1)

Phenotype: Osteolysis involving tarsal bones
An increased resorption of bone matrix by osteoclasts leading to bony defects involving the tarsal bones.
Identifier: HP:0006234
Synonyms: Tarsal bone osteolysis; Tarsal osteolysis
Parent terms: is a Abnormality of the tarsal bones; is a Osteolysis involving bones of the feet
